# mmu-miR-5108

Organism: Mus musculus
Source: DIANA-TarBase v9

Targets supported by HITS-CLIP (12):
Polr2a Cdk6 Itgb6 Tasor2 Vps37a Lzts1 Clcf1 Tln1 Gm45928 Tut7 Sh3pxd2a Lck
